GO term: cerebral cortex development
Species: Canis lupus familiaris
Database: Gene Ontology annotations
Description: The progression of the cerebral cortex over time from its initial formation until its mature state. The cerebral cortex is the outer layered region of the telencephalon.
Identifier: GO:0021987
Parent terms: is a animal gross anatomical part developmental process; part of pallium development
Child terms with annotated genes: cerebral cortex cell migration (9); superior temporal gyrus development (2)
Aspect: biological process
Evidence codes: IBA biological aspect of ancestor; IEA electronic annotation; ISS sequence or structural similarity

Genes annotated directly (2):
- PALS1 (protein associated with LIN7 1, MAGUK p55 family member): involved in, IEA; ISS
- KIF14 (kinesin family member 14): involved in, IBA; IEA

Genes annotated directly: involved in, IEA (17):
TACC2, BTBD3, PHACTR1, NARS1, SMC2, TRAPPC9, AKIRIN2, TACC1, WDR62, CNTNAP2, TACC3, KIF26A, CCDC85C, TBR1, MCPH1, BLOC1S2, FOXP2

Further genes annotated to more specific terms (10):
- CDK5R1 (cyclin dependent kinase 5 regulatory subunit 1)
- DAB2IP (DAB2 interacting protein)
- DIXDC1 (DIX domain containing 1)
- GSK3B (glycogen synthase kinase 3 beta)
- NDEL1 (nudE neurodevelopment protein 1 like 1)
- RTN4 (reticulon 4)
- SRGAP2 (SLIT-ROBO Rho GTPase activating protein 2)
- SUN1 (Sad1 and UNC84 domain containing 1)
- SUN2 (Sad1 and UNC84 domain containing 2)
- ZMIZ1 (zinc finger MIZ-type containing 1)
